negative regulation of UDP-N-acetylglucosamine biosynthetic process
Sus scrofa, Gene Ontology annotations

Any process that stops, prevents or reduces the frequency, rate or extent of the UDP-N-acetylglucosamine biosynthetic process.

Identifier: GO:0106279
Parent terms: is a negative regulation of biosynthetic process; is a negative regulation of phosphorus metabolic process; is a negative regulation of nucleobase-containing compound metabolic process; is a negative regulation of small molecule metabolic process; is a regulation of UDP-N-acetylglucosamine biosynthetic process
Regulates: negatively regulates UDP-N-acetylglucosamine biosynthetic process
Aspect: biological process
Evidence codes: IEA electronic annotation

Genes annotated directly (1):
- AMDHD2 (amidohydrolase domain containing 2): involved in, IEA
